Organism: Gallus gallus
Source: Gene Ontology annotations
Aspect: cellular component
Evidence codes: IEA electronic annotation

Genes annotated directly (2):
- UBE2I (ubiquitin conjugating enzyme E2 I): part of, IEA
- RANGAP1 (Ran GTPase activating protein 1): part of, IEA

Further genes annotated to more specific terms (5):
NSMCE1, NSMCE2, NSMCE4A, SMC5, SMC6

GO term: SUMO ligase complex
A protein ligase complex that enables protein sumoylation. Consists of a SUMO-protein transferase and other proteins that may confer substrate specificity of the complex.
Identifier: GO:0106068
Synonyms: SUMO transferase complex; SUMO-protein ligase complex; Sumoylation complex
Parent terms: is a transferase complex
Child terms with annotated genes: Smc5-Smc6 complex (5)
